Organism: Bos taurus
Source: Gene Ontology annotations
Aspect: biological process
Evidence codes: IBA biological aspect of ancestor

Genes annotated directly (3):
- C4BPA (complement component 4 binding protein alpha): involved in, IBA
- CD46 (CD46 molecule): involved in, IBA
- LOC616002 (membrane cofactor protein): involved in, IBA

GO term: negative regulation of complement activation, classical pathway
Any process that stops, prevents, or reduces the frequency, rate or extent of complement activation by the classical pathway.
Identifier: GO:0045959
Synonyms: down regulation of complement activation, classical pathway; down-regulation of complement activation, classical pathway; downregulation of complement activation, classical pathway; negative regulation of complement cascade, classical pathway
Parent terms: is a negative regulation of humoral immune response mediated by circulating immunoglobulin; is a regulation of complement activation, classical pathway; is a negative regulation of complement activation
Regulates: negatively regulates complement activation, classical pathway
